Organism: Caenorhabditis elegans
Source: Alliance of Genome Resources curated wild-type expression

Genes expressed here (91):
- micu-1 (Calcium uptake protein 1 homolog, mitochondrial): (Nematoda Life Stage, in situ reporter) PMID:31983639
- oef-1 (C2H2-type domain-containing protein): (larva Ce, in situ reporter) PMID:29167199; (adult Ce, in situ reporter) PMID:29167199; 2 more
- lin-53 (putative histone-binding protein lin-53): (Nematoda Life Stage, immunohistochemistry) PMID:30425042
- mom-5 (Protein mom-5): (Nematoda Life Stage, expression assay) PMID:29348144
- cyb-3 (G2/mitotic-specific cyclin-B3): (Nematoda Life Stage, in situ reporter) PMID:31588029
- set-26 (Histone-lysine N-methyltransferase set-26): (Nematoda Life Stage, expression assay) PMID:29714684
- lsl-1 (C2H2-type domain-containing protein): (embryo Ce, expression assay) PMID:35262739; (larva Ce, expression assay) PMID:35262739; 1 more
- glp-1 (glp-1/Notch intracellular domain): (Nematoda Life Stage, in situ reporter) PMID:22901814
- cey-1 (CSD domain-containing protein): (Nematoda Life Stage, in situ reporter) PMID:25378320
- cdc-25.4 (M-phase inducer phosphatase): (Nematoda Life Stage, in situ reporter) PMID:27770028
- mog-7 (GCF C-terminal domain-containing protein): (Nematoda Life Stage, expression assay) PMID:34663906
- rgl-1 (Ral guanine nucleotide dissociation stimulator-like 1): (Nematoda Life Stage, expression assay) PMID:31086367
- tofu-4 (Twenty One u-rna (21U-RNA) biogenesis Fouled Up): (Nematoda Life Stage, in situ reporter) PMID:30567997
- abl-1 (F-actin binding domain-containing protein;Tyrosine-protein kinase;Tyrosine-protein kinase abl-1): (Nematoda Life Stage, RNA in situ) PMID:15273685
- ced-4: (Nematoda Life Stage, immunohistochemistry) PMID:10231789
- gap-3 (Ras-GAP domain-containing protein;SH2 domain-containing protein): (Nematoda Life Stage, in situ reporter) PMID:23487310
- nrde-3 (Nuclear RNAi defective-3 protein): (embryo Ce, expression assay) PMID:39220141
- ify-1 (Securin-like protein): (Nematoda Life Stage, in situ reporter) PMID:23578927
- smut-1 (Synthetic MUTator): (Nematoda Life Stage, in situ reporter) PMID:24684932
- ncbp-2 (Nuclear cap-binding protein subunit 2): (Nematoda Life Stage, in situ reporter) PMID:23444359
- bcl-7 (BCL7-like protein): (larva Ce, in situ reporter) PMID:25569233; (adult Ce, in situ reporter) PMID:25569233; 1 more
- jmjd-1.2 (JmjC domain-containing protein;Lysine-specific demethylase 7 homolog): (Nematoda Life Stage, immunohistochemistry) PMID:29491442
- lnkn-1 (Protein linkin): (Nematoda Life Stage, immunohistochemistry) PMID:25437307
- hal-2 (Coiled-coil domain-containing protein): (Nematoda Life Stage, immunohistochemistry) PMID:22912597
- mut-14 (RNA helicase): (Nematoda Life Stage, in situ reporter) PMID:24684932
- cey-3 (CSD domain-containing protein): (Nematoda Life Stage, in situ reporter) PMID:25378320
- tcer-1 (Transcription elongation regulator 1;WW domain-containing protein): (Nematoda Life Stage, in situ reporter) PMID:23444359
- cdk-1 (Cyclin-dependent kinase 1): (Nematoda Life Stage, western) PMID:10207147
- prde-1 (piRNA biogenesis factor prde-1): (Nematoda Life Stage, RNA in situ) PMID:29395906
- lag-2 (Protein lag-2): (Nematoda Life Stage, expression assay) PMID:30799241
- lin-41 (Protein lin-41): (adult Ce, immunohistochemistry) PMID:25261698
- znfx-1 (NFX1-type zinc finger-containing protein 1 homolog): (Nematoda Life Stage, expression assay) PMID:29775580
- tofu-5 (Twenty One u-rna (21U-RNA) biogenesis Fouled Up): (Nematoda Life Stage, in situ reporter) PMID:30567997
- sydn-1 (Synaptic defective enhancer 1): (Nematoda Life Stage, immunohistochemistry) PMID:28087624
- dlc-1 (Dynein light chain 1, cytoplasmic): (Nematoda Life Stage, in situ reporter) PMID:24030151
- cdc-48.1 (Transitional endoplasmic reticulum ATPase homolog 1): (Nematoda Life Stage, in situ reporter) PMID:22735043
- par-5 (14-3-3 domain-containing protein;14-3-3-like protein 1): (Nematoda Life Stage, in situ reporter) PMID:28648843
- gcna-1: (Nematoda Life Stage, in situ reporter) PMID:30914427; (Nematoda Life Stage, expression assay) PMID:31839537; 1 more
- chd-1 (Chromodomain-helicase-DNA-binding protein 1): (Nematoda Life Stage, expression assay) PMID:35377871
- mom-2 (Protein mom-2): (Nematoda Life Stage, RNA in situ) PMID:21653614
- rme-2 (EGF-like domain-containing protein): (Nematoda Life Stage, RNA in situ) PMID:18050498
- zen-4 (Kinesin-like protein): (Nematoda Life Stage, in situ reporter) PMID:23370148
- dhc-1 (Dynein heavy chain, cytoplasmic): (Nematoda Life Stage, expression assay) PMID:28739679
- heri-1 (Chromo domain-containing protein): (larva Ce, expression assay) PMID:30389807; (adult Ce, expression assay) PMID:30389807
- inx-21 (Innexin): (Nematoda Life Stage, immunohistochemistry) PMID:25195067
- nxf-2 (Nuclear RNA export factor 2): (Nematoda Life Stage, in situ reporter) PMID:35950937
- Y57G11C.3 (Putative 6-phosphogluconolactonase): (Nematoda Life Stage, expression assay) PMID:32338603
- him-4 (EGF-like domain-containing protein;Ig-like domain-containing protein): (Nematoda Life Stage, in situ reporter) PMID:21215633
- simr-1 (Protein simr-1): (Nematoda Life Stage, expression assay) PMID:32338603
- hmp-2 (Armadillo/beta-catenin-like repeat protein;Beta-catenin-like protein hmp-2): (Nematoda Life Stage, expression assay) PMID:30799241
- daf-16 (Forkhead box protein O): (larva Ce, expression assay) PMID:36284093; (1.5-fold embryo Ce, expression assay) PMID:36284093; 6 more
- catp-5 (Cation-transporting ATPase;Cation-transporting ATPase catp-5): (Nematoda Life Stage, expression assay) PMID:29547664
- syp-2 (Biogenesis of lysosome-related organelles complex 1 subunit 1): (L4 larva Ce, in situ reporter) PMID:22901814
- kin-10 (Casein kinase II subunit beta): (Nematoda Life Stage, immunohistochemistry) PMID:24824786
- top-2 (DNA topoisomerase 2 top-2): (Nematoda Life Stage, expression assay) PMID:34095779
- math-33 (Ubiquitin carboxyl-terminal hydrolase 7): (Nematoda Life Stage, expression assay) PMID:32338603
- mrg-1 (Mortality factor related protein 1): (Nematoda Life Stage, immunohistochemistry) PMID:30425042
- hmr-1 (Cadherin-related hmr-1): (Nematoda Life Stage, expression assay) PMID:30799241
- lgg-1 (Protein lgg-1): (Nematoda Life Stage, immunohistochemistry) PMID:24185352
- sna-1 (Small Nuclear RNA (snRNA) Associated protein): (Nematoda Life Stage, expression assay) PMID:35736244
- sut-1 (SUppressor of Tau pathology): (Nematoda Life Stage, expression assay) PMID:35736244
- fzy-1 (WD repeat-containing protein fzy-1): (Nematoda Life Stage, in situ reporter) PMID:31588029
- cey-4 (CSD domain-containing protein): (Nematoda Life Stage, immunohistochemistry) PMID:25378320
- cav-1 (Caveolin;Caveolin-1): (Nematoda Life Stage, immunohistochemistry) PMID:10559886
- cyb-1 (G2/mitotic-specific cyclin-B1): (Nematoda Life Stage, in situ reporter) PMID:31588029
- rsd-2 (AF-9 ANC1 homology domain-containing protein;RSD-2 domain-containing protein): (Nematoda Life Stage, immunohistochemistry) PMID:25258416; (Nematoda Life Stage, expression assay) PMID:32338603
- cey-2 (CSD domain-containing protein): (Nematoda Life Stage, in situ reporter) PMID:25378320
- inx-14 (Innexin-14): (Nematoda Life Stage, immunohistochemistry) PMID:25195067
- xpf-1 (DNA repair endonuclease XPF): (Nematoda Life Stage, expression assay) PMID:33440146
- dsb-2 (Double-Strand Break factor): (Nematoda Life Stage, immunohistochemistry) PMID:23950729
- sna-2 (Small Nuclear RNA (snRNA) Associated protein): (Nematoda Life Stage, expression assay) PMID:35736244
- mut-16 (MUTator): (Nematoda Life Stage, in situ reporter) PMID:24684932
- inx-22 (Innexin): (Nematoda Life Stage, immunohistochemistry) PMID:25195067
- fan-1 (Fanconi-associated nuclease;Fanconi-associated nuclease 1 homolog): (Nematoda Life Stage, in situ reporter) PMID:20603016
- ddx-23 (putative ATP-dependent RNA helicase DDX23): (L4 larva Ce, in situ reporter) PMID:26601717; (L3 larva Ce, in situ reporter) PMID:26601717
- nog-1 (Nucleolar GTP-binding protein 1): (Nematoda Life Stage, in situ reporter) PMID:24552710
- hsf-1 (Heat shock transcription factor hsf-1): (Nematoda Life Stage, expression assay) PMID:33392968
- sna-3 (NADAR domain-containing protein): (Nematoda Life Stage, expression assay) PMID:35736244
- sygl-1 (Ecdysone-induced protein 74EF): (Nematoda Life Stage, in situ reporter) PMID:24567412
- meg-3 (uncharacterized protein): (Nematoda Life Stage, immunohistochemistry) PMID:25535836
- cyk-4 (Rac GTPase-activating protein 1): (Nematoda Life Stage, in situ reporter) PMID:23370148
- hpo-40 (Hypersensitive to pore-forming toxin protein 40): (Nematoda Life Stage, expression assay) PMID:32338603
- sup-46 (RRM domain-containing protein): (Nematoda Life Stage, in situ reporter) PMID:28716093
- cec-4 (Chromo domain-containing protein cec-4): (all stages Ce, in situ reporter) PMID:26607792
- his-72 (Histone H3.3 type 2): (all stages Ce, expression assay) PMID:29636369
- snpc-4 (snRNA-activating protein complex subunit 4 homolog): (Nematoda Life Stage, in situ reporter) PMID:21177963
- hrde-1 (Argonaute protein hrde-1): (Nematoda Life Stage, in situ reporter) PMID:22810588
- vbh-1 (RNA helicase): (Nematoda Life Stage, immunohistochemistry) PMID:22674898
- nud-2 (Protein nud-2): (Nematoda Life Stage, expression assay) PMID:29348144
- hmp-1 (Alpha-catenin-like protein hmp-1;Vinculin): (Nematoda Life Stage, expression assay) PMID:30799241
- hsr-9 (Protein hsr-9): (Nematoda Life Stage, immunohistochemistry) PMID:23667696

Further genes annotated to more specific terms (241):
aipr-1, air-2, allo-1, aph-2, atg-4.2, C06A5.8, catp-6, catp-7, cbd-1, ccm-3, cdc-25.1, cdc-25.2, cec-1, ced-3, comp-1, cpg-1, crt-1, csb-1, csc-1, csr-1, cul-4, cylc-2, cyp-31A3, dab-1, daf-18,
daf-2, deps-1, die-1, dmd-9, dna-2, dpl-1, egg-4, egg-5, egl-5, egrh-1, ets-4, F53G12.8, famk-1, fem-3, fer-1, frk-1, gck-3, gfi-3, gid-1, gipc-1, gipc-2, gld-1, gld-2, gnrr-1, gras-1,
gsk-3, gskl-1, gskl-2, gsp-1, gsp-2, gsp-3, gsp-4, him-3, his-58, his-70, hmg-5, hmg-6, hrde-2, hrpk-1, hsp-12.6, hsp-16.2, htas-1, ife-1, ife-3, ikke-1, inx-11, inx-12, inx-8, inx-9, kca-1,
kin-3, klp-17, kvs-1, lin-14, lin-15B, lin-8, lst-1, lsy-27, mapk-15, mau-2, mbk-2, mcm-4, meg-1, mei-2, mep-1, mes-6, mex-1, mex-3, mig-22, mina-1, mip-1, mip-2, mpk-1, msp-10, msp-113,
msp-142, msp-152, msp-19, msp-29, msp-3, msp-31, msp-32, msp-33, msp-36, msp-37, msp-38, msp-40, msp-41, msp-42, msp-45, msp-46, msp-47, msp-49, msp-50, msp-51, msp-52, msp-53, msp-54, msp-55, msp-56,
msp-57, msp-58, msp-59, msp-60, msp-63, msp-64, msp-65, msp-71, msp-72, msp-74, msp-76, msp-77, msp-78, msp-79, msp-81, nfya-1, nfya-2, nfyb-1, nfyc-1, nhr-23, nkcc-1, nlp-3, nmr-1, nsph-2, oma-1,
oma-2, pal-1, par-1, par-2, peel-1, perm-2, perm-4, pezo-1, pfd-3, pha-4, pie-1, plk-1, plp-1, pop-1, pos-1, puf-5, puf-8, rab-35, rab-7, rbx-1, rcq-5, ret-1, rfp-1, rha-1, rmd-3,
rmd-6, rme-6, rme-8, rnp-8, rpom-1, sas-1, sas-4, sdc-3, set-17, set-2, set-6, sex-1, shn-1, smz-1, smz-2, snf-10, spch-1, spch-2, spch-3, spe-10, spe-12, spe-15, spe-18, spe-26, spe-27,
spe-36, spe-38, spe-41, spe-42, spe-44, spe-46, spe-49, spe-5, spe-6, spe-8, spe-9, spn-4, sqv-1, sqv-4, sqv-5, sqv-7, such-1, T01C3.3, tbb-2, top-1, tsp-14, tth-1, ubc-16, ubc-6, ubxn-1,
ubxn-2, ubxn-3, unc-43, unc-59, unc-60, unc-71, unc-84, unc-85, vab-1, vha-7, vit-2, wago-4, wee-1.3, zfp-1, zipt-7.1, zyg-12

Structure: germ cell
a cell, of either sex, directly concerned in the production of a new organism.
Identifier: WBbt:0006796
Parent terms: is a anatomical entity; is a Cell
Child terms with annotated genes: oocyte (175); sperm (109); spermatocyte (37); spermatid (25)
